# Homocystinuria due to methylene tetrahydrofolate reductase deficiency

Organism: Homo sapiens
Source: Orphanet rare diseases and associated genes

Homocystinuria due to methylene tetrahydrofolate reductase (MTHFR) deficiency is a metabolic disorder characterised by neurological manifestations.

Associated genes (1):
- MTHFR (methylenetetrahydrofolate reductase): disease-causing germline mutation(s)

Identifier: ORPHA:395
Parent terms: is a Disorder of folate metabolism and transport; is a Neurometabolic disease; is a Rare hereditary metabolic disease with peripheral neuropathy; is a Other metabolic disease with epilepsy
